Transcription factor: ZNF675 (zinc finger protein 675)
Species: Homo sapiens
Database: ChEA3, ARCHS4 co-expression library
Content: the 300 genes whose expression follows the factor's most closely across public RNA-seq samples

Co-expressed genes (300):
CCDC122, FAM221A, CA5A, ZBTB8B, ZNF793, OLA1P3, PKD1L2, MCF2L2, ACOT11, PCDHA4, TMEM212, ZNF556, ZNF713, ZNF431, WTIP, NPFFR1, TSLIG3C, CFAP69, HTN1, KIR3DX1, RPS6KA5, HELB, MPV17L, TCF23, ORC4,
LRRC57, SLC35E3, FAM228B, SPATA6L, AP4S1, ZNF506, ASB3, ZNF891, ZBTB8A, ZNF850, SHISA9, INTU, HCAR1, CYSLTR1, CCDC125, WDPCP, ZNF716, ADAMTSL3, RPAP2, INO80C, ZNF774, TRIM73, OR7D2, ACBD7, U2AF2,
FRK, PPP5D1P, FGF13, GANAB, CLN5, NUCB1, NFE2L1, GEMIN6, ZNF383, ZNF670-ZNF695, GTF2IRD2, ODF2L, TIGD1, BCAS4, TPH2, TLCD2, ATXN7L3, ZNF8, ZNF665, FSIP2, GALR1, LHFPL5, IZUMO2, MORN3, MYLK3,
CCDC169, KCNV1, P2RX5-TAX1BP3, HNRNPA1P54, ZNF519, NMNAT1, NELFB, TRAF7, TCEANC2, SZRD1, ABCA9, AKR1B15, ZNF445, TCAF2, ZNF37BP, C5AR2, SDF4, GLB1L3, CAPNS1, FBXO15, ZNF562, FOXL2NB, GADL1, ZNF554, XKR9,
FAM227A, ZDHHC15, ZNF382, METTL21A, GNB1, KIF6, ZNF674, MOGS, TMEM182, MIPOL1, EYS, TOGARAM2, UPF1, APH1A, CHMP4B, CFAP92, SEC61A1, ASPA, KIAA1328, P4HB, PCDHB1, BAG6, HERC2P8, HERC2P5, PRKCSH,
CNKSR3, NXNL2, SLC14A2, CATSPERG, TMEM192, C2CD3, TRIM72, ZNF26, MINK1, ISY1-RAB43, POU5F2, PRPF19, TERB1, HDGF, ASTN2, OPHN1, ZSCAN30, CCDC30, MTO1, HDLBP, EFCAB12, RAB35, ZNF320, EPPIN, TEX9,
CYB5R5, ADAM32, ATP1A4, MGAT4B, ATP9B, TMEM105, MRPS17P1, NACC1, CCDC90B, REXO1L1P, CA5B, TAOK2, MGAT4C, TMC2, CFAP54, ZNF70, INPPL1, ADGRD2, NUGGC, FLII, GRINA, GTF2IP7, LINC02210, PDE4C, RNFT2,
TMEM266, GNB2, ZNF471, CENPB, PTPA, PSPN, RAB1B, AGO3, SLFN12L, RAB5C, SLC25A16, TTC7B, ARF3, HINFP, SFXN2, ANKLE1, NANOG, DVL1, LRRC59, GLIPR1L2, SLC27A5, GRAMD4P3, DNAJC5, DELEC1, RASEF,
ZNF829, ZNF527, AKT1, RILPL1, MTFMT, GABPB2, USP5, LAMP1, ZNF626, PRKACA, WDR1, EIF4G1, DMAC2L, TSPAN10, YKT6, LASP1, MOGAT3, ZNF785, LDHAL6CP, CDC42BPB, PPP1R9B, IGFL4, SULT1B1, WHAMMP3, F2RL3,
SLC9A4, CYP27C1, ZNF273, ATXN3, HYKK, PLXNB2, SCLY, SPIRE2, XPNPEP3, ZKSCAN3, KCNE4, TMEM259, PGBD4, TMEM213, PAAF1, PRRC2A, ARHGDIA, DLEU1, ERF, OPA3, HTRA4, SMG5, EFCAB6, FAM168B, ZNF37A,
NOP9, ZBTB25, IDO2, TPD52L2, ZNF587, ZNF101, GPR137C, GSTO2, WFDC1, TPTE2P2, TFE3, SCAF1, SH3BP5L, CCDC150, MPLKIP, KIAA2012, ZNF557, KCNB1, RAD23B, CSPG4P12, TMEM68, STK33, SLC4A2, ATP10B, MYO1C,
PKM, ABCC9, MYH9, FER1L5, CNR2, KDM5C, PDCD6IPP2, FBXO48, PTGES3L, ZNF490, MAS1, PDZD7, USHBP1, CTDNEP1, MBD5, SH2D3A, GK5, ZNF726, NIBAN2, BLTP2, LRRC74B, INTS1, PLEKHM2, PLEKHD1, ZNF844
